Gene list: HOXA5
Species: Homo sapiens
Database: Harmonizome dataset MotifMap Predicted Transcription Factor Targets
Description: homeobox A5. In vertebrates, the genes encoding the class of transcription factors called homeobox genes are found in clusters named A, B, C, and D on four separate chromosomes. Expression of these proteins is spatially and temporally regulated during embryonic development. This gene is part of the A cluster on chromosome 7 and encodes a DNA-binding transcription factor which may regulate gene expression, morphogenesis, and differentiation. Methylation of this gene may result in the loss of its expression and, since the encoded protein upregulates the tumor suppressor p53, this protein may play an important role in tumorigenesis. [provided by RefSeq, Jul 2008] (NCBI Entrez Gene Database, 3202)
Set type: transcription factor
Association: target gene-transcription factor associations predicted using known transcription factor binding site motifs
Measurement: association by computational motif search

Genes (1):
- TCF4 (transcription factor 4)
